Set: BL6583 (NUMB)
Species: Homo sapiens
Database: Harmonizome dataset NURSA Protein Complexes
Set type: protein complex
Association: protein-protein complex associations by identification of protein in complex recovered using IP-MS
Measurement: protein complex by immuno-precipitation followed by mass spectrometry

Genes (159):
TOP2A, NUMBL, LDB1, PCBP2, MORF4L1, TUBB2A, PSMC6, BARD1, ELAVL1, DDX5, PRKDC, API5, TUBB7P, B3GLCT, SH3GL1, HDAC2, MEF2A, HSPA6, ELOC, PFKP, RUVBL1, RFC3, RTF1, H2AC7, KIF23,
DIDO1, TAF4, GTF3C4, UBR5, KIF2C, SIN3B, MUTYH, HSPA1L, HNRNPUL2, RFX7, NPM1, CSE1L, TUBB6, CEP170, RPRD2, GATAD2A, EEF1A2, TCOF1, PLOD1, MSH6, DSP, EEF1A1, RBBP7, KIF11, NFRKB,
HSP90AB1, PCBP1, KIFC1, ACTC1, SND1, AP2B1, USO1, HDAC1, DDB1, HSPA8, DDX19A, HNRNPK, C4B, PPP4R1, HSPD1, DDX46, MEF2D, NFIA, NFIC, TRIP12, CREB5, MATR3, EMSY, BRCA1, LMNA,
SEPTIN9, CCAR1, SMARCC2, EIF4A1, TUBA1C, SP1, SACK1B, SMC3, HNRNPU, KPNB1, SSBP4, NDRG1, CHD8, RFC4, GCN1, RPS27A, IQGAP1, GGA2, HSPA5, HSP90AA1, TARDBP, HNRNPM, EIF4A3, TUBB4B, RAD51AP1,
TLN1, RIF1, HSPA1B, SEPTIN2, INTS1, AP2A1, DNM2, RANGAP1, TRIP13, KDM5A, WRNIP1, TUBB, HLTF, RUVBL2, PTBP1, HNRNPF, PHF12, HSPA9, HSPB1, MAD1L1, PRDX2, AIF1L, RCN1, TOP2B, CIT,
RAVER1, JMJD1C, ELOB, CTNND1, CNOT1, GTF2I, RANBP2, WIZ, CKAP5, ACTB, ACTL6A, FSAF1, HSPA2, NUMA1, TRIM28, SSBP3, TP53BP1, CCT2, IPO5, SH3GL2, CCAR2, RACGAP1, NUMB, RAD50, DDX17,
HCFC1, KIF22, GTF3C3, PARP1, NONO, ANLN, TUBA3E, CCDC6, SRRM2
